# WAY-322075

Organism: Homo sapiens
Source: Probes & Drugs

Targets (6):
- HTT (huntingtin): biochemical pActivity 4.5
- LMNA (lamin A/C): biochemical pActivity 4.5
- NCOA3 (nuclear receptor coactivator 3): cellular pActivity 5.09
- RORC (RAR related orphan receptor C): biochemical pActivity 4.45
- WIZ (WIZ zinc finger): biochemical pActivity 7.26
- ZBTB7A (zinc finger and BTB domain containing 7A): biochemical pActivity 7.26
